microRNA set: lactate biosynthetic process (GO:0019249)
Species: Homo sapiens
Database: miEAA, GO Annotations indirect mature

microRNAs (87):
- hsa-miR-103a-2-5p
- hsa-miR-133a-3p
- hsa-miR-135b-3p
- hsa-miR-181a-5p
- hsa-miR-181b-5p
- hsa-miR-181c-5p
- hsa-miR-181d-5p
- hsa-miR-1827
- hsa-miR-186-5p
- hsa-miR-203a-3p
- hsa-miR-21-5p
- hsa-miR-222-3p
- hsa-miR-24-3p
- hsa-miR-25-3p
- hsa-miR-26b-5p
- hsa-miR-27b-5p
- hsa-miR-29b-2-5p
- hsa-miR-30a-5p
- hsa-miR-30b-5p
- hsa-miR-30c-5p
- hsa-miR-30d-5p
- hsa-miR-30e-5p
- hsa-miR-3133
- hsa-miR-3187-3p
- hsa-miR-32-5p
- hsa-miR-363-3p
- hsa-miR-3664-3p
- hsa-miR-367-3p
- hsa-miR-3674
- hsa-miR-3929
- hsa-miR-425-3p
- hsa-miR-4281
- hsa-miR-4325
- hsa-miR-4433a-3p
- hsa-miR-4435
- hsa-miR-4438
- hsa-miR-4478
- hsa-miR-4534
- hsa-miR-4540
- hsa-miR-4649-3p
- hsa-miR-4653-3p
- hsa-miR-4695-5p
- hsa-miR-4699-3p
- hsa-miR-4701-5p
- hsa-miR-4715-5p
- hsa-miR-4722-5p
- hsa-miR-4768-3p
- hsa-miR-485-5p
- hsa-miR-495-3p
- hsa-miR-507
- hsa-miR-5087
- hsa-miR-510-5p
- hsa-miR-512-5p
- hsa-miR-548s
- hsa-miR-555
- hsa-miR-557
- hsa-miR-5580-3p
- hsa-miR-561-3p
- hsa-miR-5680
- hsa-miR-5688
- hsa-miR-5690
- hsa-miR-571
- hsa-miR-588
- hsa-miR-590-5p
- hsa-miR-6078
- hsa-miR-645
- hsa-miR-6514-5p
- hsa-miR-6515-3p
- hsa-miR-659-3p
- hsa-miR-665
- hsa-miR-6715a-3p
- hsa-miR-6771-5p
- hsa-miR-6806-5p
- hsa-miR-6808-5p
- hsa-miR-6811-3p
- hsa-miR-6815-3p
- hsa-miR-6861-5p
- hsa-miR-6884-5p
- hsa-miR-6893-5p
- hsa-miR-7160-5p
- hsa-miR-7703
- hsa-miR-7977
- hsa-miR-8064
- hsa-miR-8082
- hsa-miR-92a-3p
- hsa-miR-92b-3p
- hsa-miR-940
